Organism: Dictyostelium discoideum
Source: Gene Ontology annotations
Aspect: molecular function
Evidence codes: IBA biological aspect of ancestor; IEA electronic annotation; ISS sequence or structural similarity

Genes annotated directly (1):
- adk: enables, IEA; ISS; IBA

GO term: adenosine kinase activity
Catalysis of the reaction: ATP + adenosine = ADP + AMP.
Identifier: GO:0004001
Synonyms: adenosine 5-phosphotransferase activity
Parent terms: is a nucleoside kinase activity
